Organism: Rattus norvegicus
Source: miEAA, GO Annotations indirect mature

microRNAs (1):
rno-miR-1-3p

microRNA set: SA node cell action potential (GO:0086015)
